GO term: negative regulation of organ growth
Species: Rattus norvegicus
Database: Gene Ontology annotations
Description: Any process that stops, prevents, or reduces the frequency, rate or extent of growth of an organ of an organism.
Identifier: GO:0046621
Parent terms: is a regulation of organ growth; is a negative regulation of developmental growth; is a negative regulation of multicellular organismal process
Regulates: negatively regulates organ growth
Child terms with annotated genes: negative regulation of heart growth (35); negative regulation of growth plate cartilage chondrocyte proliferation (1)
Aspect: biological process
Evidence codes: IBA biological aspect of ancestor; IEA electronic annotation; ISO sequence orthology

Genes annotated directly (7):
- Wwc2 (WW and C2 domain containing 2): involved in, IBA; IEA; ISO
- Slc6a4 (solute carrier family 6 member 4): involved in, IEA; ISO
- Wwc1 (WW and C2 domain containing 1): involved in, ISO
- Stk4 (serine/threonine kinase 4): acts upstream of or within, ISO | involved in, IEA
- Wwc3 (WWC family member 3): involved in, IBA; ISO
- Pten (phosphatase and tensin homolog): involved in, ISO
- Stk3 (serine/threonine kinase 3): acts upstream of or within, ISO | involved in, IEA

Genes annotated directly: acts upstream of or within, ISO (6):
- Ankrd26 (ankyrin repeat domain 26)
- Cga (glycoprotein hormones, alpha polypeptide)
- Fxn (frataxin)
- Men1 (menin 1)
- Ptk2 (protein tyrosine kinase 2)
- Tcf7l2 (transcription factor 7 like 2)

Further genes annotated to more specific terms (35):
Akap1 Apc Cav3 Cited2 Ctdp1 Cxadr Dspp Foxp1 G6pd Gja1 Gsk3a Hdac2 Kcnk2 Mapk11 Mir1 Mir1a-1 Mir25 Mir451a Mir873 Nog Pak1 Pi16 Ppara Rbm10 Rbp4
Rgs2 Rgs4 Sav1 Tbx5 Tgfbr2 Tomm70 Tp73 Vgll4 Yy1 Zfp418
